phospholipase C-activating G protein-coupled acetylcholine receptor signaling pathway
Macaca mulatta, Gene Ontology annotations

A phospholipase C-activating G protein-coupled receptor signaling pathway initiated by acetylcholine binding to its receptor on the surface of a target cell, and ending with the regulation of a downstream cellular process, e.g. transcription.

Identifier: GO:0007207
Synonyms: activation of phospholipase C activity by muscarinic acetylcholine receptor signalling pathway; muscarinic receptor signaling pathway via activation of PLC; phospholipase C-activating G-protein coupled acetylcholine receptor signaling pathway
Parent terms: is a phospholipase C-activating G protein-coupled receptor signaling pathway; is a G protein-coupled acetylcholine receptor signaling pathway
Aspect: biological process
Evidence codes: IEA electronic annotation

Genes annotated directly: involved in, IEA (4):
- ITPR1 (inositol 1,4,5-trisphosphate receptor type 1)
- PRKCB (protein kinase C beta)
- PLCB1 (phospholipase C beta 1)
- GNA11 (G protein subunit alpha 11)
